Gene list: Inh L1 Pax6 Chrfam7A (id:271)
Species: Homo sapiens
Database: Enrichr library HuBMAP ASCT plus B augmented w RNAseq Coexpression
Set type: marker genes of a cell type
Resource: https://hubmapconsortium.github.io/ccf-asct-reporter/

Genes (99):
- CACNA1B (calcium voltage-gated channel subunit alpha1 B)
- AMER3 (APC membrane recruitment protein 3)
- LINC01539 (long independently transcribed non-coding RNA 1539)
- PTPN5 (protein tyrosine phosphatase non-receptor type 5)
- SCN3B (sodium voltage-gated channel beta subunit 3)
- POU3F4 (POU class 3 homeobox 4)
- GRIA2 (glutamate ionotropic receptor AMPA type subunit 2)
- CPLX2 (complexin 2)
- NELL1 (neural EGFL like 1)
- OLFM3 (olfactomedin 3)
- ELAVL3 (ELAV like RNA binding protein 3)
- SVOP (SV2 related protein)
- CELF3 (CUGBP Elav-like family member 3)
- PAK5 (p21 (RAC1) activated kinase 5)
- DPYSL5 (dihydropyrimidinase like 5)
- KCNQ2 (potassium voltage-gated channel subfamily Q member 2)
- ST8SIA3 (ST8 alpha-N-acetyl-neuraminide alpha-2,8-sialyltransferase 3)
- GRIN2B (glutamate ionotropic receptor NMDA type subunit 2B)
- FRRS1L (ferric chelate reductase 1 like)
- ADGRB3 (adhesion G protein-coupled receptor B3)
- FGF13 (fibroblast growth factor 13)
- KCNC1 (potassium voltage-gated channel subfamily C member 1)
- GABRB2 (gamma-aminobutyric acid type A receptor subunit beta2)
- ADCYAP1R1 (ADCYAP receptor type I)
- SLC35F1 (solute carrier family 35 member F1)
- SLC4A8 (solute carrier family 4 member 8)
- ROBO2 (roundabout guidance receptor 2)
- RGS8 (regulator of G protein signaling 8)
- CNTN2 (contactin 2)
- CADPS (calcium dependent secretion activator)
- SRRM4 (serine/arginine repetitive matrix 4)
- SRSF12 (serine and arginine rich splicing factor 12)
- NTRK3 (neurotrophic receptor tyrosine kinase 3)
- ATCAY (ATCAY kinesin light chain interacting caytaxin)
- CTNNA2 (catenin alpha 2)
- GPM6B (glycoprotein M6B)
- ADD2 (adducin 2)
- ACTL6B (actin like 6B)
- NOL4 (nucleolar protein 4)
- STMN4 (stathmin 4)
- ELAVL4 (ELAV like RNA binding protein 4)
- JPH4 (junctophilin 4)
- PTCHD1 (patched domain containing 1)
- GRIA4 (glutamate ionotropic receptor AMPA type subunit 4)
- ADGRL3 (adhesion G protein-coupled receptor L3)
- SNAP91 (synaptosome associated protein 91)
- CACNB4 (calcium voltage-gated channel auxiliary subunit beta 4)
- UNC79 (unc-79 subunit of NALCN channel complex)
- ZNF536 (zinc finger protein 536)
- GRID2 (glutamate ionotropic receptor delta type subunit 2)
- LSAMP (limbic system associated membrane protein)
- PCDH8 (protocadherin 8)
- RFX4 (regulatory factor X4)
- CHGB (chromogranin B)
- GPM6A (glycoprotein M6A)
- CLVS2 (clavesin 2)
- GDAP1L1 (ganglioside induced differentiation associated protein 1 like 1)
- SEZ6L (seizure related 6 homolog like)
- VSTM2A (V-set and transmembrane domain containing 2A)
- RGMA (repulsive guidance molecule BMP co-receptor a)
- CNR1 (cannabinoid receptor 1)
- B3GAT1 (beta-1,3-glucuronyltransferase 1)
- ZNF519 (zinc finger protein 519)
- PAK3 (p21 (RAC1) activated kinase 3)
- UNC5D (unc-5 netrin receptor D)
- LIX1 (limb and CNS expressed 1)
- ASTN1 (astrotactin 1)
- TMEM196 (transmembrane protein 196)
- GABRB3 (gamma-aminobutyric acid type A receptor subunit beta3)
- DDX25 (DEAD-box helicase 25)
- GAP43 (growth associated protein 43)
- DCX (doublecortin)
- SCG3 (secretogranin III)
- CLASP2 (cytoplasmic linker associated protein 2)
- KIF5C (kinesin family member 5C)
- FUT9 (fucosyltransferase 9)
- SLC17A6 (solute carrier family 17 member 6)
- AMER2 (APC membrane recruitment protein 2)
- ATP1B2 (ATPase Na+/K+ transporting subunit beta 2)
- NXPH1 (neurexophilin 1)
- XKR4 (XK related 4)
- FAT3 (FAT atypical cadherin 3)
- MAGI2 (membrane associated guanylate kinase, WW and PDZ domain containing 2)
- CNTNAP5 (contactin associated protein family member 5)
- TMEM151B (transmembrane protein 151B)
- CHRNA7 (cholinergic receptor nicotinic alpha 7 subunit)
- WDR17 (WD repeat domain 17)
- ZDHHC22 (zDHHC palmitoyltransferase 22)
- SYP (synaptophysin)
- NRXN1 (neurexin 1)
- SSTR2 (somatostatin receptor 2)
- NCAN (neurocan)
- TTYH1 (tweety family member 1)
- CELF4 (CUGBP Elav-like family member 4)
- RAB3C (RAB3C, member RAS oncogene family)
- LHFPL4 (LHFPL tetraspan subfamily member 4)
- SYT4 (synaptotagmin 4)
- AP3B2 (adaptor related protein complex 3 subunit beta 2)
- SORCS1 (sortilin related VPS10 domain containing receptor 1)
